# mRNA 3'-UTR AU-rich region binding (GO:0035925)

Organism: Rattus norvegicus
Source: miEAA, GO Annotations indirect mature

microRNAs (2):
- rno-miR-141-3p
- rno-miR-21-5p
